neutrophil extravasation (GO:0072672)
Homo sapiens, miEAA, GO Annotations indirect mature

microRNAs (77):
- hsa-miR-101-3p
- hsa-miR-10a-5p
- hsa-miR-10b-5p
- hsa-miR-1238-3p
- hsa-miR-125a-5p
- hsa-miR-125b-5p
- hsa-miR-126-3p
- hsa-miR-127-3p
- hsa-miR-1277-5p
- hsa-miR-142-3p
- hsa-miR-148b-3p
- hsa-miR-190a-3p
- hsa-miR-196b-5p
- hsa-miR-199a-5p
- hsa-miR-25-3p
- hsa-miR-25-5p
- hsa-miR-26a-5p
- hsa-miR-26b-5p
- hsa-miR-27a-3p
- hsa-miR-29b-3p
- hsa-miR-30a-5p
- hsa-miR-3124-3p
- hsa-miR-3163
- hsa-miR-32-5p
- hsa-miR-329-3p
- hsa-miR-335-5p
- hsa-miR-34a-5p
- hsa-miR-362-3p
- hsa-miR-3622a-3p
- hsa-miR-3622b-3p
- hsa-miR-363-3p
- hsa-miR-367-3p
- hsa-miR-3689a-5p
- hsa-miR-3689b-5p
- hsa-miR-3689e
- hsa-miR-3689f
- hsa-miR-3941
- hsa-miR-410-3p
- hsa-miR-4328
- hsa-miR-4433a-3p
- hsa-miR-4679
- hsa-miR-4690-3p
- hsa-miR-4691-5p
- hsa-miR-4768-3p
- hsa-miR-4786-5p
- hsa-miR-4789-3p
- hsa-miR-4789-5p
- hsa-miR-500a-3p
- hsa-miR-5011-5p
- hsa-miR-511-3p
- hsa-miR-544b
- hsa-miR-548a-3p
- hsa-miR-548ar-3p
- hsa-miR-548az-3p
- hsa-miR-548e-3p
- hsa-miR-548f-3p
- hsa-miR-548g-3p
- hsa-miR-5580-3p
- hsa-miR-5582-3p
- hsa-miR-5685
- hsa-miR-582-5p
- hsa-miR-603
- hsa-miR-655-5p
- hsa-miR-658
- hsa-miR-663a
- hsa-miR-665
- hsa-miR-670-3p
- hsa-miR-6749-3p
- hsa-miR-6765-3p
- hsa-miR-6792-3p
- hsa-miR-6807-5p
- hsa-miR-7-5p
- hsa-miR-7162-3p
- hsa-miR-8485
- hsa-miR-873-5p
- hsa-miR-92a-3p
- hsa-miR-92b-3p
